cellular response to interleukin-3
Canis lupus familiaris, Gene Ontology annotations

Any process that results in a change in state or activity of a cell (in terms of movement, secretion, enzyme production, gene expression, etc.) as a result of an interleukin-3 stimulus.

Identifier: GO:0036016
Synonyms: cellular response to IL-3
Parent terms: is a response to interleukin-3; is a cellular response to cytokine stimulus
Aspect: biological process
Evidence codes: IEA electronic annotation

Genes annotated directly: involved in, IEA (4):
IL3RA, GSK3A, GSK3B, SH2B3
